Organism: Homo sapiens
Source: miEAA, miRWalk Organs mature

microRNAs (6):
- hsa-miR-133a-3p
- hsa-miR-133b
- hsa-miR-138-5p
- hsa-miR-222-3p
- hsa-miR-24-3p
- hsa-miR-7-5p

microRNA set: Tongue
